# Jun (Jun proto-oncogene, AP-1 transcription factor subunit) (part 5 of 5)

Organism: Mus musculus
Source: TFLink, small- and large-scale evidence

Targets, continued:
Snapc5, Snapin, Snca, Sncaip, Snd1, Sned1, Snf8, Snhg11, Snhg16, Snip1, Snn, Snorc, Snph, Snrk, Snrnp200, Snrnp25, Snrnp27, Snrnp35, Snrnp40, Snrnp48, Snrnp70, Snrpa, Snrpa1, Snrpb, Snrpb2,
Snrpc, Snrpd1, Snrpd2, Snrpd3, Snrpe, Snrpf, Snrpg, Snta1, Sntb1, Sntb2, Sntg1, Sntg2, Snu13, Snupn, Snw1, Snx1, Snx10, Snx11, Snx12, Snx13, Snx14, Snx15, Snx16, Snx17, Snx18,
Snx19, Snx2, Snx20, Snx21, Snx22, Snx24, Snx25, Snx27, Snx29, Snx3, Snx30, Snx32, Snx33, Snx4, Snx5, Snx6, Snx7, Snx8, Snx9, Soat1, Soat2, Socs1, Socs2, Socs3, Socs4,
Socs5, Socs6, Socs7, Sod1, Sod2, Sod3, Sohlh1, Sohlh2, Son, Sorbs1, Sorbs2, Sorbs3, Sorcs1, Sorcs2, Sord, Sorl1, Sort1, Sos1, Sos2, Sostdc1, Sowaha, Sowahb, Sowahc, Sowahd, Sox11,
Sox12, Sox13, Sox15, Sox17, Sox18, Sox21, Sox4, Sox5, Sox6, Sox7, Sox8, Sox9, Sp1, Sp100, Sp110, Sp140, Sp140l1, Sp140l2, Sp2, Sp3, Sp4, Sp6, Sp7, Sp9, Spa17,
Spaar, Spaca4, Spaca6, Spaca7b, Spaca9, Spag1, Spag11, Spag16, Spag17, Spag4, Spag5, Spag6, Spag7, Spag8, Spag9, Sparc, Sparcl1, Spart, Spast, Spata1, Spata13, Spata17, Spata18, Spata19, Spata2,
Spata20, Spata21, Spata22, Spata24, Spata25, Spata2l, Spata3, Spata31d1d, Spata31d1e, Spata31e2, Spata31f1a, Spata31f3, Spata32, Spata33, Spata4, Spata45, Spata46, Spata6, Spata6l, Spata7, Spatc1, Spatc1l, Spats1, Spats2, Spats2l,
Spc24, Spc25, Spcs1, Spcs2, Spcs3, Spdef, Spdl1, Spdya, Spdye4a, Spdye4b, Spdye4c, Specc1, Specc1l, Speer1d, Speer1f, Speer4d, Speer4e2, Spef1, Spef1l, Spef2, Speg, Spem1, Spg11, Spg21, Spg7,
Sphk1, Sphk2, Sphkap, Spi1, Spic, Spice1, Spidr, Spin1, Spin2c, Spindoc, Spink10, Spink12, Spink14, Spink4, Spink6, Spint1, Spint2, Spint5, Spire1, Spire2, Spmap2l, Spmip1, Spmip10, Spmip2, Spmip6,
Spmip7, Spns1, Spns2, Spns3, Spo11, Spocd1, Spock1, Spock2, Spon1, Spon2, Spop, Spopfm2, Spopl, Spout1, Spp1, Spp2, Sppl2a, Sppl2b, Sppl3, Spr, Spred1, Spred2, Spred3, Spring1, Sprr1a,
Sprr2e, Sprr2i, Sprr2k, Sprr4, Sprr5, Sprtn, Spry1, Spry2, Spry4, Spryd3, Spryd4, Spryd7, Spsb1, Spsb2, Spsb3, Spsb4, Spta1, Sptan1, Sptb, Sptbn1, Sptbn4, Sptlc1, Sptlc2, Sptssa, Sptssb,
Spty2d1, Spx, Spz1, Sqle, Sqor, Sqstm1, Sra1, Srbd1, Src, Srcap, Srcin1, Srd5a1, Srd5a3, Srebf1, Srebf2, Srek1ip1, Srf, Srfbp1, Srgap1, Srgap2, Srgap3, Srgn, Sri, Srl, Srm,
Srms, Srp14, Srp19, Srp54a, Srp68, Srp72, Srp9, Srpk1, Srpk2, Srpk3, Srpra, Srprb, Srpx2, Srr, Srrd, Srrm1, Srrm2, Srrm3, Srrm4, Srrt, Srsf1, Srsf10, Srsf11, Srsf2, Srsf3,
Srsf4, Srsf5, Srsf6, Srsf7, Srsf9, Srxn1, Ss18, Ss18l1, Ss18l2, Ssb, Ssbp1, Ssbp2, Ssbp3, Ssbp4, Ssc4d, Ssc5d, Ssh1, Ssh2, Ssh3, Ssmem1, Ssna1, Sspn, Sspo, Ssr1, Ssr2,
Ssr3, Ssr4, Ssrp1, Sstr2, Sstr3, Sstr4, Ssu2, Ssu72, Ssx2ip, St13, St18, St3gal1, St3gal2, St3gal3, St3gal4, St3gal5, St3gal6, St6gal1, St6gal2, St6galnac2, St6galnac3, St6galnac4, St6galnac6, St7, St7l,
St8sia1, St8sia2, St8sia3, St8sia4, St8sia6, Stab1, Stab2, Stac, Stac2, Stac3, Stag1, Stag2, Stag3, Stam, Stam2, Stambp, Stambpl1, Stap1, Star, Stard10, Stard13, Stard3, Stard3nl, Stard4, Stard5,
Stard6, Stard7, Stard8, Stard9, Stat3, Stat5a, Stat5b, Stat6, Stau1, Stc1, Stc2, Steap2, Steap3, Steap4, Stfa3, Stil, Stim1, Stim2, Stimate, Sting1, Stip1, Stk10, Stk11, Stk11ip, Stk16,
Stk17b, Stk24, Stk25, Stk3, Stk31, Stk32a, Stk32b, Stk32c, Stk33, Stk35, Stk36, Stk38, Stk38l, Stk39, Stk4, Stk40, Stkld1, Stmn1, Stmn3, Stmn4, Stn1, Stom, Stoml1, Stoml2, Ston1,
Ston2, Stox2, Stpg1, Stpg2, Stpg3, Stra6, Stra6l, Stra8, Strada, Stradb, Strap, Strbp, Strip1, Strip2, Strn, Strn3, Strn4, Stt3a, Stt3b, Stub1, Stum, Stx11, Stx12, Stx16, Stx17,
Stx18, Stx19, Stx1a, Stx1b, Stx2, Stx3, Stx4a, Stx5a, Stx6, Stx7, Stx8, Stxbp1, Stxbp2, Stxbp3, Stxbp4, Stxbp5, Stxbp5l, Stxbp6, Styk1, Styx, Styxl1, Styxl2, Sub1, Sucla2, Suclg1,
Suclg2, Sucnr1, Suco, Suds3, Sufu, Sugct, Sugp1, Sugp2, Sugt1, Sulf1, Sulf2, Sult1d1, Sult2a4, Sult2a5, Sult2b1, Sult4a1, Sult5a1, Sult6b1, Sult6b2, Sumf1, Sumf2, Sumo1, Sumo2, Sumo3, Sun1,
Sun2, Sun3, Sun5, Suox, Supt16, Supt20, Supt3, Supt4a, Supt5, Supt6, Supt7l, Supv3l1, Surf1, Surf2, Surf4, Surf6, Susd1, Susd3, Susd4, Susd6, Suv39h1, Suv39h2, Suz12, Sv2b, Sv2c,
Sval2, Svbp, Svep1, Svil, Svop, Svopl, Svs3b, Swi5, Swsap1, Swt1, Syap1, Sybu, Syce1l, Syce2, Syce3, Sycn, Sycp1, Sycp2, Sycp3, Syde1, Syde2, Syf2, Syk, Sympk, Syn1,
Syn3, Syna, Sync, Syncrip, Syndig1l, Syne1, Syne2, Syne3, Syne4, Syngap1, Syngr1, Syngr2, Syngr3, Syngr4, Synj1, Synj2, Synj2bp, Synm, Synpo, Synpo2, Synpo2l, Synpr, Synrg, Syp, Sypl1,
Sypl2, Sys1, Syt1, Syt10, Syt11, Syt12, Syt14, Syt15, Syt16, Syt17, Syt2, Syt3, Syt5, Syt6, Syt7, Syt8, Syt9, Sytl1, Sytl2, Syvn1, Szrd1, Szt2, T, Taar4, Taar5,
Taar7a, Taar7b, Taar7e, Tab1, Tab2, Tab3, Tac1, Tacc1, Tacc2, Tacc3, Taco1, Tacr1, Tacstd2, Tada1, Tada2a, Tada2b, Tada3, Taf1, Taf10, Taf11, Taf12, Taf13, Taf15, Taf1a, Taf1b,
Taf1c, Taf1d, Taf3, Taf4, Taf4b, Taf5, Taf5l, Taf6, Taf6l, Taf7, Taf8, Taf9, Tafa1, Tafa2, Tafa3, Tagap, Tagap1, Tagln, Tagln2, Tal1, Tal2, Taldo1, Tamalin, Tamm41, Tanc1,
Tanc2, Tango2, Tango6, Tank, Taok1, Taok2, Taok3, Tap1, Tap2, Tapbp, Tapbpl, Tapt1, Tarbp1, Tarbp2, Tardbp, Tarm1, Tars1, Tars2, Tars3, Tas1r1, Tas1r2, Tas1r3, Tas2r113, Tas2r122, Tas2r140,
Tas2r143, Tas2r4, Tas2r40, Tas2r41, Tasl2, Tasor, Tasor2, Tasp1, Tatdn1, Tatdn2, Tatdn3, Tax1bp1, Tax1bp3, Taz, Tbata, Tbc1d1, Tbc1d10a, Tbc1d10b, Tbc1d10c, Tbc1d12, Tbc1d13, Tbc1d14, Tbc1d15, Tbc1d16, Tbc1d17,
Tbc1d19, Tbc1d2, Tbc1d20, Tbc1d22a, Tbc1d22b, Tbc1d23, Tbc1d24, Tbc1d25, Tbc1d2b, Tbc1d30, Tbc1d31, Tbc1d32, Tbc1d4, Tbc1d5, Tbc1d7, Tbc1d8b, Tbc1d9, Tbc1d9b, Tbca, Tbcb, Tbcc, Tbccd1, Tbcd, Tbce, Tbcel,
Tbck, Tbk1, Tbkbp1, Tbl1x, Tbl1xr1, Tbl2, Tbl3, Tbp, Tbpl1, Tbr1, Tbrg1, Tbrg4, Tbx10, Tbx15, Tbx18, Tbx19, Tbx2, Tbx20, Tbx21, Tbx3, Tbx4, Tbx5, Tbx6, Tbxa2r, Tbxas1,
Tcaf1, Tcaf2, Tcaim, Tcam1, Tcap, Tcea1, Tcea2, Tcea3, Tceal1, Tceal5, Tceal7, Tceal8, Tceal9, Tceanc, Tceanc2, Tcerg1, Tcerg1l, Tcf12, Tcf15, Tcf19, Tcf20, Tcf21, Tcf23, Tcf24, Tcf25,
Tcf3, Tcf4, Tcf7l2, Tchp, Tcim, Tcirg1, Tcl1b2, Tcn2, Tcof1, Tcp1, Tcp10b, Tcp11, Tcp11l1, Tcp11l2, Tcp11x2, Tcstv6a, Tcta, Tcte2, Tcte3, Tctn1, Tctn3, Tdg, Tdh, Tdo2, Tdp1,
Tdp2, Tdpoz3, Tdpoz4, Tdrd1, Tdrd3, Tdrd5, Tdrd6, Tdrd7, Tdrd9, Tdrkh, Tdrp, Tead2, Tead3, Tec, Tecpr1, Tecpr2, Tecr, Tecrl, Tecta, Tectb, Tedc1, Tedc2, Teddm2, Tef, Tefm,
Tek, Telo2, Ten1, Tenm1, Tenm2, Tenm3, Tenm4, Tent2, Tent4a, Tent4b, Tent5a, Tent5b, Tent5c, Tent5d, Tep1, Tepsin, Terb1, Terb2, Terf1, Terf2, Terf2ip, Tert, Tes, Tesk1, Tesk2,
Tesmin, Tespa1, Tet1, Tet2, Tet3, Tex10, Tex101, Tex12, Tex14, Tex15, Tex19.1, Tex2, Tex22, Tex26, Tex261, Tex264, Tex29, Tex30, Tex35, Tex44, Tex46, Tex50, Tex9, Tfam, Tfap2c,
Tfap2d, Tfap2e, Tfap4, Tfb1m, Tfb2m, Tfcp2, Tfdp1, Tfdp2, Tfe3, Tfeb, Tfec, Tff1, Tff2, Tff3, Tfg, Tfip11, Tfpi, Tfpi2, Tfpt, Tfr2, Tfrc, Tg, Tgds, Tgfa, Tgfb1,
Tgfb1i1, Tgfb2, Tgfb3, Tgfbr1, Tgfbr2, Tgfbr3, Tgfbr3l, Tgfbrap1, Tgif1, Tgif2, Tgm1, Tgm2, Tgm5, Tgoln1, Tgs1, Tgtp1, Tgtp2, Th, Tha1, Thada, Thap1, Thap11, Thap12, Thap2, Thap3,
Thap4, Thap7, Thbd, Thbs1, Thbs3, Thbs4, Them4, Them5, Them6, Them7, Themis3, Thg1l, Thnsl1, Thoc1, Thoc2, Thoc2l, Thoc3, Thoc6, Thoc7, Thop1, Thpo, Thra, Thrap3, Thrb, Thsd1,
Thsd4, Thsd7a, Thsd7b, Thtpa, Thumpd1, Thumpd2, Thumpd3, Thy1, Thyn1, Tia1, Tial1, Tiam1, Tiam2, Ticam1, Ticam2, Ticrr, Tie1, Tifa, Tigar, Tigd2, Tigd3, Tigd5, Tigit, Timcc, Timd2,
Timd4, Timd5, Timeless, Timm10, Timm10b, Timm13, Timm17a, Timm17b, Timm21, Timm22, Timm23, Timm29, Timm44, Timm50, Timm8a1, Timm8b, Timm9, Timmdc1, Timp1, Timp2, Timp3, Timp4, Tinag, Tinagl1, Tinf2,
Tiparp, Tipin, Tiprl, Tirap, Tjap1, Tjp1, Tjp2, Tjp3, Tk1, Tk2, Tkfc, Tkt, Tktl1, Tktl2, Tlcd1, Tlcd2, Tlcd3a, Tlcd3b, Tlcd4, Tlcd5, Tldc2, Tle1, Tle2, Tle3, Tle4,
Tle5, Tle6, Tle7, Tlk1, Tlk2, Tll1, Tll2, Tln1, Tln2, Tlnrd1, Tlr1, Tlr11, Tlr12, Tlr13, Tlr2, Tlr3, Tlr4, Tlr5, Tlr6, Tlr7, Tlr8, Tlr9, Tlx2, Tlx3, Tm2d1,
Tm2d2, Tm2d3, Tm4sf1, Tm4sf19, Tm4sf5, Tm6sf1, Tm6sf2, Tm7sf2, Tm7sf3, Tm9sf1, Tm9sf2, Tm9sf3, Tm9sf4, Tma16, Tma7, Tmbim1, Tmbim4, Tmbim6, Tmbim7, Tmc3, Tmc4, Tmc6, Tmc7, Tmc8, Tmcc1,
Tmcc2, Tmcc3, Tmco1, Tmco4, Tmco6, Tmed1, Tmed10, Tmed2, Tmed3, Tmed4, Tmed5, Tmed6, Tmed7, Tmed8, Tmed9, Tmeff1, Tmeff2, Tmem100, Tmem101, Tmem102, Tmem106a, Tmem106b, Tmem106c, Tmem107, Tmem108,
Tmem109, Tmem11, Tmem115, Tmem116, Tmem117, Tmem119, Tmem120a, Tmem120b, Tmem123, Tmem125, Tmem126a, Tmem126b, Tmem127, Tmem128, Tmem129, Tmem131, Tmem131l, Tmem132a, Tmem132b, Tmem132c, Tmem132d, Tmem132e, Tmem135, Tmem138, Tmem140,
Tmem141, Tmem143, Tmem144, Tmem145, Tmem147, Tmem14c, Tmem150a, Tmem150b, Tmem150c, Tmem151a, Tmem154, Tmem156, Tmem158, Tmem160, Tmem161a, Tmem161b, Tmem163, Tmem164, Tmem165, Tmem167, Tmem167b, Tmem168, Tmem169, Tmem170, Tmem170b,
Tmem171, Tmem174, Tmem175, Tmem177, Tmem178b, Tmem179b, Tmem18, Tmem181a, Tmem182, Tmem183a, Tmem184a, Tmem184b, Tmem184c, Tmem185a, Tmem185b, Tmem186, Tmem19, Tmem191, Tmem192, Tmem198, Tmem198b, Tmem200b, Tmem200c, Tmem201, Tmem202,
Tmem203, Tmem205, Tmem208, Tmem209, Tmem213, Tmem214, Tmem216, Tmem217, Tmem218, Tmem219, Tmem221, Tmem222, Tmem223, Tmem229a, Tmem229b, Tmem230, Tmem231, Tmem232, Tmem233, Tmem234, Tmem235, Tmem236, Tmem237, Tmem238, Tmem240,
Tmem242, Tmem243, Tmem245, Tmem247, Tmem248, Tmem25, Tmem253, Tmem255b, Tmem256, Tmem258, Tmem259, Tmem26, Tmem260, Tmem266, Tmem267, Tmem268, Tmem270, Tmem271rt, Tmem273, Tmem274, Tmem278, Tmem33, Tmem35a, Tmem35b, Tmem37,
Tmem38a, Tmem38b, Tmem39a, Tmem39b, Tmem40, Tmem41b, Tmem42, Tmem43, Tmem44, Tmem45a, Tmem45a2, Tmem47, Tmem50a, Tmem50b, Tmem51, Tmem52, Tmem52b, Tmem53, Tmem54, Tmem59, Tmem59l, Tmem60, Tmem62, Tmem63a, Tmem63b,
Tmem63c, Tmem64, Tmem65, Tmem67, Tmem68, Tmem69, Tmem70, Tmem71, Tmem74, Tmem79, Tmem80, Tmem81, Tmem82, Tmem86a, Tmem87a, Tmem87b, Tmem88, Tmem89, Tmem8b, Tmem9, Tmem94, Tmem95, Tmem97, Tmem9b, Tmf1,
Tmie, Tmigd1, Tmigd3, Tmod1, Tmod2, Tmod3, Tmod4, Tmpo, Tmppe, Tmprss11a, Tmprss11g, Tmprss12, Tmprss2, Tmprss3, Tmprss4, Tmprss5, Tmprss6, Tmprss7, Tmsb10, Tmsb4x, Tmt1a, Tmt1a2, Tmt1a3, Tmtc1, Tmtc2,
Tmtc3, Tmtc4, Tmub1, Tmub2, Tmx1, Tmx2, Tmx3, Tmx4, Tnc, Tnf, Tnfaip1, Tnfaip2, Tnfaip3, Tnfaip6, Tnfaip8, Tnfaip8l1, Tnfaip8l2, Tnfaip8l3, Tnfrsf10b, Tnfrsf11a, Tnfrsf11b, Tnfrsf12a, Tnfrsf13b, Tnfrsf13c, Tnfrsf14,
Tnfrsf18, Tnfrsf19, Tnfrsf1a, Tnfrsf1b, Tnfrsf21, Tnfrsf22, Tnfrsf23, Tnfrsf25, Tnfrsf26, Tnfrsf4, Tnfrsf8, Tnfrsf9, Tnfsf10, Tnfsf11, Tnfsf12, Tnfsf13, Tnfsf13b, Tnfsf14, Tnfsf18, Tnfsf4, Tnfsf8, Tnfsf9, Tnfsfm13, Tnik, Tnip1,
Tnip2, Tnip3, Tnk1, Tnk2, Tnks, Tnks2, Tnn, Tnnc1, Tnni1, Tnni2, Tnni3, Tnnt1, Tnnt2, Tnnt3, Tnp1, Tnpo1, Tnpo2, Tnpo3, Tnrc18, Tnrc6a, Tnrc6b, Tnrc6c, Tns1, Tns2, Tns3,
Tns4, Tob1, Tob2, Toe1, Togaram1, Togaram2, Tollip, Tom1, Tom1l1, Tom1l2, Tomm20, Tomm22, Tomm34, Tomm40, Tomm40l, Tomm5, Tomm6, Tomm7, Tomm70a, Tomt, Top1, Top1mt, Top2a, Top2b, Top3a,
Top3b, Top6bl, Topbp1, Topors, Toporsl, Tor1a, Tor1aip1, Tor1aip2, Tor1b, Tor2a, Tor3a, Tor4a, Tox, Tox2, Tox3, Tox4, Tpbg, Tpcn1, Tpcn2, Tpd52, Tpd52l1, Tpd52l2, Tpgs1, Tpgs2, Tph1,
Tph2, Tpi1, Tpk1, Tpm1, Tpm2, Tpm3, Tpm4, Tpmt, Tpp1, Tpp2, Tppp, Tppp3, Tpr, Tpra1, Tprg1l, Tprkb, Tprn, Tpsab1, Tpsb2, Tpsg1, Tpst1, Tpst2, Tpt1, Tpx2, Tra2a,
Tra2b, Trabd, Trabd2b, Tradd, Traf1, Traf2, Traf3, Traf3ip2, Traf3ip3, Traf4, Traf5, Traf6, Traf7, Trafd1, Traip, Traj13, Traj15, Traj23, Traj24, Traj25, Traj26, Traj27, Traj28, Traj29, Traj32,
Traj33, Traj42, Traj43, Traj44, Traj45, Traj46, Traj49, Traj50, Traj56, Traj57, Trak2, Tram1, Tram1l1, Tram2, Trank1, Trap1, Trappc1, Trappc10, Trappc11, Trappc12, Trappc13, Trappc14, Trappc2, Trappc2b, Trappc2l,
Trappc3, Trappc3l, Trappc4, Trappc5, Trappc6a, Trappc6b, Trappc8, Trappc9, Trarg1, Trav12-2, Trav13-1, Trav13-2, Trav13-5, Trav15-1-dv6-1, Trav17, Trav3-1, Trav4-4-dv10, Trav5-1, Trav6-4, Trav6n-6, Trav8d-1, Trav9-2, Trbc1, Trbj1-4, Trbj1-5,
Trbj1-6, Trbj1-7, Trbj2-1, Trbj2-2, Trbj2-3, Trbj2-4, Trbv1, Trbv12-1, Trbv12-2, Trbv13-1, Trbv3, Trbv31, Trcg1, Trdc, Trdj1, Trdj2, Trdmt1, Treh, Trem1, Trem2, Trem3, Treml2, Treml4, Treml6, Trex1,
Trf, Trgc3, Trgc4, Trgj2, Trgv2, Trgv6, Trhr2, Triap1, Trib1, Trib2, Trib3, Tril, Trim11, Trim12a, Trim12c, Trim13, Trim14, Trim15, Trim16, Trim17, Trim2, Trim21, Trim23, Trim24, Trim25,
Trim26, Trim27, Trim28, Trim29, Trim3, Trim30a, Trim30b, Trim30d, Trim31, Trim32, Trim34a, Trim34b, Trim35, Trim36, Trim37, Trim39, Trim41, Trim44, Trim45, Trim46, Trim47, Trim52, Trim54, Trim56, Trim58,
Trim59, Trim6, Trim62, Trim63, Trim65, Trim66, Trim67, Trim68, Trim69, Trim7, Trim72, Trim75, Trim8, Trim80, Trim9, Triml1, Trio, Triobp, Trip10, Trip11, Trip12, Trip13, Trip4, Trip6, Triqk,
Trir, Trit1, Trmo, Trmt1, Trmt10a, Trmt10b, Trmt10c, Trmt11, Trmt112, Trmt13, Trmt1l, Trmt2a, Trmt2b, Trmt44, Trmt5, Trmt6, Trmt61a, Trmt9b, Trmu, Trnau1ap, Trnp1, Trnt1, Troap, Trp53, Trp53bp1,
Trp53bp2, Trp53i11, Trp53i13, Trp53inp1, Trp53inp2, Trp53rka, Trp53rkb, Trp73, Trpc1, Trpc3, Trpc4ap, Trpc6, Trpm1, Trpm2, Trpm4, Trpm5, Trpm7, Trpm8, Trps1, Trpt1, Trpv1, Trpv2, Trpv3, Trpv4, Trpv6,
Trrap, Trub1, Trub2, Tsacc, Tsc1, Tsc2, Tsc22d1, Tsc22d2, Tsc22d3, Tsc22d4, Tsen15, Tsen2, Tsen34, Tsen54, Tsfm, Tsg101, Tsga10, Tsga10ip, Tsga13, Tshb, Tshr, Tshz1, Tshz2, Tsku, Tsn,
Tsnax, Tsnaxip1, Tspan1, Tspan10, Tspan11, Tspan12, Tspan13, Tspan14, Tspan15, Tspan17, Tspan18, Tspan2, Tspan3, Tspan31, Tspan32, Tspan33, Tspan4, Tspan5, Tspan6, Tspan7, Tspan8, Tspan9, Tspear, Tspo, Tspo2,
Tspoap1, Tspyl1, Tspyl2, Tspyl3, Tspyl4, Tspyl5, Tsr1, Tsr2, Tsr3, Tssc4, Tssk3, Tssk6, Tst, Tstd2, Tstd3, Ttbk1, Ttbk2, Ttc1, Ttc12, Ttc13, Ttc14, Ttc16, Ttc17, Ttc19, Ttc21a,
Ttc21b, Ttc22, Ttc23, Ttc23l, Ttc27, Ttc28, Ttc29, Ttc3, Ttc32, Ttc33, Ttc34, Ttc38, Ttc39a, Ttc39b, Ttc39c, Ttc39d, Ttc4, Ttc41, Ttc5, Ttc6, Ttc7, Ttc7b, Ttc8, Ttc9, Ttc9b,
Ttc9c, Ttf1, Ttf2, Tti1, Tti2, Ttk, Ttl, Ttll1, Ttll10, Ttll11, Ttll12, Ttll13, Ttll2, Ttll3, Ttll4, Ttll5, Ttll7, Ttll8, Ttll9, Ttn, Ttpa, Ttpal, Ttr, Ttyh1, Ttyh2,
Ttyh3, Tub, Tuba1a, Tuba1b, Tuba1c, Tuba3a, Tuba4a, Tuba8, Tubb2a, Tubb2b, Tubb3, Tubb4a, Tubb4b, Tubb5, Tubb6, Tubd1, Tube1, Tubg1, Tubg2, Tubgcp2, Tubgcp3, Tubgcp4, Tubgcp5, Tubgcp6, Tufm,
Tuft1, Tulp1, Tulp2, Tulp3, Tulp4, Tunar, Tusc1, Tusc2, Tusc3, Tut1, Tut4, Tut7, Tvp23a, Tvp23b, Twf1, Twf2, Twist1, Twnk, Twsg1, Txlna, Txlnb, Txlng, Txn1, Txn2, Txndc11,
Txndc12, Txndc15, Txndc16, Txndc17, Txndc2, Txndc5, Txndc8, Txndc9, Txnip, Txnl1, Txnl4a, Txnl4b, Txnrd1, Txnrd2, Txnrd3, Tyk2, Tyms, Tyro3, Tyrobp, Tysnd1, Tyw1, Tyw2, Tyw3, Tyw5, Tzmp1,
U2af1, U2af1l4, U2af2, U2surp, U90926, Uaca, Uap1, Uap1l1, Uba1, Uba2, Uba3, Uba5, Uba52, Uba6, Uba7, Ubac1, Ubac2, Ubald1, Ubald2, Ubap1, Ubap1l, Ubap2, Ubap2l, Ubash3a, Ubash3b,
Ubb, Ubc, Ubd, Ube2a, Ube2b, Ube2c, Ube2d1, Ube2d2a, Ube2d3, Ube2e1, Ube2e2, Ube2e3, Ube2f, Ube2g1, Ube2g2, Ube2h, Ube2i, Ube2j1, Ube2j2, Ube2k, Ube2l3, Ube2l6, Ube2m, Ube2n, Ube2o,
Ube2q1, Ube2q2, Ube2ql1, Ube2r2, Ube2s, Ube2t, Ube2u, Ube2v1, Ube2v2, Ube2w, Ube2z, Ube3a, Ube3b, Ube3c, Ube3d, Ube4a, Ube4b, Ubfd1, Ubiad1, Ubl3, Ubl4a, Ubl5, Ubl7, Ublcp1, Ubn1,
Ubn2, Ubox5, Ubp1, Ubqln1, Ubqln2, Ubqln4, Ubqln5, Ubqlnl, Ubr1, Ubr2, Ubr3, Ubr4, Ubr5, Ubr7, Ubtd1, Ubtd2, Ubxn1, Ubxn10, Ubxn11, Ubxn2a, Ubxn2b, Ubxn4, Ubxn6, Ubxn7, Ubxn8,
Uchl1, Uchl3, Uchl5, Uck1, Uck2, Uckl1, Ucma, Ucp1, Ucp2, Uevld, Ufc1, Ufd1, Ufl1, Ufm1, Ufsp1, Ufsp2, Ugcg, Ugdh, Uggt1, Uggt2, Ugp2, Ugt1a1, Ugt1a10, Ugt1a2, Ugt1a5,
Ugt1a6a, Ugt1a6b, Ugt1a9, Ugt2b36, Ugt8a, Uhmk1, Uhrf1, Uhrf2, Uimc1, Ulbp1, Ulk1, Ulk2, Ulk3, Ulk4, Umad1, Umps, Unc119, Unc119b, Unc13a, Unc13b, Unc13c, Unc13d, Unc45a, Unc45b, Unc50,
Unc5a, Unc5b, Unc5cl, Unc5d, Unc79, Unc80, Unc93a2, Unc93b1, Ung, Unk, Unkl, Uox, Upb1, Upf1, Upf2, Upf3a, Upf3b, Upk1b, Upk2, Upk3a, Upk3bl, Upp1, Upp2, Uprt, Uqcc1,
Uqcc2, Uqcc3, Uqcc4, Uqcc5, Uqcc6, Uqcr10, Uqcr11, Uqcrb, Uqcrc1, Uqcrc2, Uqcrfs1, Uqcrh, Uqcrq, Urad, Urah, Urb1, Urb2, Urgcp, Uri1, Urm1, Uroc1, Urod, Uros, Usb1, Use1,
Usf1, Usf2, Usf3, Ush1c, Ush1g, Ushbp1, Uso1, Usp1, Usp10, Usp11, Usp12, Usp13, Usp14, Usp15, Usp16, Usp18, Usp19, Usp2, Usp20, Usp21, Usp22, Usp24, Usp25, Usp27x, Usp28,
Usp29, Usp3, Usp30, Usp31, Usp32, Usp33, Usp34, Usp35, Usp36, Usp37, Usp38, Usp39, Usp4, Usp40, Usp42, Usp43, Usp45, Usp46, Usp47, Usp48, Usp49, Usp5, Usp50, Usp53, Usp54,
Usp6nl, Usp8, Usp9x, Uspl1, Ust, Utp11, Utp14a, Utp14b, Utp15, Utp18, Utp20, Utp23, Utp25, Utp3, Utp4, Utp6, Uty, Uvrag, Uvssa, Uxs1, Uxt, Vac14, Vamp1, Vamp2, Vamp3,
Vamp4, Vamp5, Vamp8, Vangl1, Vangl2, Vapa, Vapb, Vars1, Vars2, Vash1, Vash2, Vasn, Vasp, Vat1, Vav1, Vav2, Vav3, Vax1, Vbp1, Vcam1, Vcan, Vcf1, Vcf2, Vcl, Vcp,
Vcpip1, Vcpkmt, Vdac1, Vdac2, Vdac3, Vdr, Vegfa, Vegfc, Vegfd, Veph1, Vezf1, Vezt, Vgf, Vgll1, Vgll3, Vgll4, Vhl, Vil1, Vill, Vim, Vipas39, Vipr1, Virma, Vit, Vkorc1,
Vkorc1l1, Vldlr, Vma12, Vma21, Vma22, Vmac, Vmn1r184, Vmn1r191, Vmn1r204, Vmn1r224, Vmn1r225, Vmn1r234, Vmn1r235, Vmn1r236, Vmn1r24, Vmn1r35, Vmn1r38, Vmn1r4, Vmn1r43, Vmn1r51, Vmn1r55, Vmn1r69, Vmn1r74, Vmn1r82, Vmn2r121,
Vmn2r124, Vmn2r2, Vmn2r27, Vmn2r56, Vmn2r65, Vmn2r66, Vmn2r67, Vmn2r78, Vmn2r83, Vmn2r85, Vmo1, Vmp1, Vnn1, Vnn3, Vopp1, Vpreb1a, Vpreb3, Vps11, Vps13a, Vps13b, Vps13c, Vps13d, Vps16, Vps18, Vps25,
Vps26a, Vps26b, Vps26c, Vps28, Vps29, Vps33a, Vps33b, Vps35, Vps35l, Vps36, Vps37a, Vps37b, Vps37c, Vps37d, Vps39, Vps41, Vps45, Vps4a, Vps4b, Vps50, Vps51, Vps52, Vps53, Vps54, Vps72,
Vps8, Vps9d1, Vrk1, Vrk2, Vrk3, Vsig10, Vsig10l, Vsig2, Vsig8, Vsir, Vsnl1, Vstm2b, Vstm2l, Vstm5, Vsx2, Vta1, Vtcn1, Vti1a, Vti1b, Vwa1, Vwa2, Vwa3a, Vwa3b, Vwa5a, Vwa5b1,
Vwa5b2, Vwa7, Vwa8, Vwc2, Vwce, Vwde, Vwf, Vxn, Wac, Wap, Wapl, Wars1, Wars2, Was, Wasf1, Wasf2, Wasf3, Washc1, Washc2, Washc3, Washc4, Washc5, Wasl, Wbp1, Wbp11,
Wbp1l, Wbp2, Wbp4, Wdcp, Wdfy1, Wdfy2, Wdfy3, Wdfy4, Wdhd1, Wdpcp, Wdr1, Wdr11, Wdr12, Wdr13, Wdr17, Wdr18, Wdr19, Wdr20, Wdr24, Wdr25, Wdr26, Wdr3, Wdr31, Wdr33, Wdr35,
Wdr36, Wdr37, Wdr38, Wdr4, Wdr41, Wdr43, Wdr44, Wdr45, Wdr45b, Wdr46, Wdr47, Wdr48, Wdr5, Wdr53, Wdr54, Wdr55, Wdr59, Wdr5b, Wdr6, Wdr62, Wdr64, Wdr7, Wdr70, Wdr73, Wdr74,
Wdr75, Wdr76, Wdr77, Wdr81, Wdr82, Wdr83, Wdr83os, Wdr86, Wdr89, Wdr90, Wdr91, Wdr93, Wdr95, Wdsub1, Wdtc1, Wee1, Wee2, Wfdc1, Wfdc10, Wfdc11, Wfdc12, Wfdc15a, Wfdc15b, Wfdc16, Wfdc17,
Wfdc18, Wfdc21, Wfdc3, Wfdc8, Wfdc9, Wfikkn2, Wfs1, Whamm, Whr1, Whrn, Wipf1, Wipf2, Wipf3, Wipi1, Wipi2, Wiz, Wls, Wnk1, Wnk2, Wnk4, Wnt1, Wnt10a, Wnt10b, Wnt11, Wnt16,
Wnt2, Wnt3, Wnt4, Wnt5a, Wnt5b, Wnt6, Wnt7a, Wnt7b, Wnt8b, Wnt9a, Wnt9b, Wrap53, Wrap73, Wrn, Wrnip1, Wsb1, Wsb2, Wscd1, Wscd2, Wtap, Wtip, Wwc1, Wwc2, Wwox, Wwp1,
Wwp2, Wwtr1, Xab2, Xaf1, Xbp1, Xdh, Xiap, Xirp1, Xirp2, Xkr4, Xkr5, Xkr6, Xkr8, Xkr9, Xndc1, Xntrpc, Xpa, Xpc, Xpnpep1, Xpnpep2, Xpnpep3, Xpo1, Xpo4, Xpo5, Xpo6,
Xpo7, Xpot, Xpr1, Xrcc1, Xrcc2, Xrcc3, Xrcc4, Xrcc5, Xrcc6, Xrn1, Xrn2, Xrra1, Xtbd1, Xxylt1, Xylb, Xylt1, Xylt2, Yae1d1, Yaf2, Yap1, Yars1, Yars2, Ybx1, Ybx2, Ybx3,
Ydjc, Yeats2, Yeats4, Yes1, Yif1a, Yif1b, Yipf1, Yipf2, Yipf3, Yipf4, Yipf5, Yipf6, Yipf7, Yjefn3, Yju2, Yju2b, Ykt6, Ylpm1, Yme1l1, Yod1, Ypel1, Ypel2, Ypel3, Ypel4, Ypel5,
Yrdc, Ythdc1, Ythdf1, Ythdf2, Ythdf3, Ywhab, Ywhae, Ywhag, Ywhah, Ywhaq, Ywhaz, Yy1, Yy2, Zan, Zap70, Zar1, Zbbx, Zbed3, Zbed4, Zbed6, Zbp1, Zbtb1, Zbtb10, Zbtb11, Zbtb12,
Zbtb14, Zbtb16, Zbtb17, Zbtb18, Zbtb2, Zbtb20, Zbtb21, Zbtb22, Zbtb24, Zbtb25, Zbtb26, Zbtb3, Zbtb32, Zbtb33, Zbtb34, Zbtb35, Zbtb37, Zbtb38, Zbtb39, Zbtb4, Zbtb40, Zbtb41, Zbtb42, Zbtb43, Zbtb44,
Zbtb45, Zbtb46, Zbtb47, Zbtb48, Zbtb49, Zbtb5, Zbtb6, Zbtb7a, Zbtb7b, Zbtb7c, Zbtb8b, Zbtb8os, Zbtb9, Zc2hc1a, Zc2hc1b, Zc2hc1c, Zc3h10, Zc3h11a, Zc3h11d, Zc3h12a, Zc3h12b, Zc3h12c, Zc3h12d, Zc3h13, Zc3h14,
Zc3h15, Zc3h18, Zc3h3, Zc3h4, Zc3h6, Zc3h7a, Zc3h7b, Zc3h8, Zc3hav1, Zc3hav1l, Zc3hc1, Zc4h2, Zcchc10, Zcchc14, Zcchc17, Zcchc18, Zcchc2, Zcchc24, Zcchc3, Zcchc4, Zcchc7, Zcchc8, Zcchc9, Zcrb1, Zcwpw1,
Zdbf2, Zdhhc1, Zdhhc12, Zdhhc13, Zdhhc14, Zdhhc16, Zdhhc17, Zdhhc18, Zdhhc19, Zdhhc2, Zdhhc20, Zdhhc21, Zdhhc24, Zdhhc25, Zdhhc3, Zdhhc4, Zdhhc5, Zdhhc6, Zdhhc7, Zdhhc8, Zdhhc9, Zeb1, Zeb2, Zer1, Zfand1,
Zfand2a, Zfand2b, Zfand3, Zfand4, Zfand5, Zfas1, Zfat, Zfc3h1, Zfhx2, Zfhx3, Zfhx4, Zfp1, Zfp1003, Zfp1006, Zfp1007, Zfp1008, Zfp101, Zfp105, Zfp106, Zfp11, Zfp110, Zfp111, Zfp112, Zfp113, Zfp114,
Zfp119a, Zfp119b, Zfp12, Zfp120, Zfp128, Zfp13, Zfp141, Zfp142, Zfp143, Zfp146, Zfp148, Zfp157, Zfp160, Zfp169, Zfp174, Zfp180, Zfp182, Zfp184, Zfp185, Zfp189, Zfp2, Zfp202, Zfp207, Zfp212, Zfp213,
Zfp217, Zfp219, Zfp229, Zfp235, Zfp236, Zfp239, Zfp24, Zfp248, Zfp251, Zfp26, Zfp260, Zfp263, Zfp266, Zfp267, Zfp27, Zfp273, Zfp275, Zfp276, Zfp277, Zfp28, Zfp280b, Zfp280c, Zfp280d, Zfp281, Zfp282,
Zfp286, Zfp287, Zfp292, Zfp296, Zfp3, Zfp30, Zfp300, Zfp316, Zfp317, Zfp318, Zfp319, Zfp322a, Zfp324, Zfp326, Zfp329, Zfp334, Zfp335, Zfp341, Zfp345, Zfp346, Zfp35, Zfp354b, Zfp354c, Zfp358, Zfp36,
Zfp362, Zfp365, Zfp366, Zfp367, Zfp369, Zfp36l1, Zfp36l2, Zfp37, Zfp382, Zfp383, Zfp384, Zfp385a, Zfp385b, Zfp385c, Zfp386, Zfp39, Zfp395, Zfp397, Zfp398, Zfp40, Zfp407, Zfp408, Zfp41, Zfp410, Zfp414,
Zfp420, Zfp422, Zfp423, Zfp426, Zfp428, Zfp429, Zfp438, Zfp444, Zfp445, Zfp446, Zfp449, Zfp451, Zfp455, Zfp456, Zfp457, Zfp458, Zfp46, Zfp462, Zfp467, Zfp472, Zfp473, Zfp474, Zfp488, Zfp493, Zfp503,
Zfp507, Zfp51, Zfp511, Zfp512, Zfp512b, Zfp513, Zfp516, Zfp518a, Zfp52, Zfp523, Zfp524, Zfp526, Zfp532, Zfp536, Zfp54, Zfp541, Zfp551, Zfp553, Zfp558, Zfp560, Zfp563, Zfp566, Zfp568, Zfp57, Zfp574,
Zfp575, Zfp579, Zfp58, Zfp580, Zfp583, Zfp59, Zfp592, Zfp593, Zfp595, Zfp597, Zfp598, Zfp60, Zfp605, Zfp606, Zfp607b, Zfp608, Zfp609, Zfp61, Zfp612, Zfp617, Zfp619, Zfp62, Zfp622, Zfp623, Zfp626,
Zfp628, Zfp629, Zfp637, Zfp638, Zfp639, Zfp64, Zfp644, Zfp646, Zfp65, Zfp652, Zfp653, Zfp654, Zfp655, Zfp658, Zfp661, Zfp663, Zfp664, Zfp667, Zfp668, Zfp672, Zfp677, Zfp68, Zfp687, Zfp688, Zfp689,
Zfp69, Zfp691, Zfp692, Zfp696, Zfp697, Zfp7, Zfp703, Zfp704, Zfp706, Zfp707, Zfp708, Zfp709, Zfp710, Zfp711, Zfp712, Zfp715, Zfp719, Zfp72, Zfp729a, Zfp729b, Zfp735, Zfp738, Zfp74, Zfp740, Zfp746,
Zfp747, Zfp747l1, Zfp748, Zfp758, Zfp759, Zfp760, Zfp763, Zfp764, Zfp764l1, Zfp768, Zfp770, Zfp771, Zfp772, Zfp773, Zfp775, Zfp777, Zfp780b, Zfp784, Zfp786, Zfp787, Zfp788, Zfp790, Zfp791, Zfp799, Zfp800,
Zfp809, Zfp81, Zfp810, Zfp811, Zfp819, Zfp82, Zfp821, Zfp825, Zfp827, Zfp830, Zfp839, Zfp84, Zfp846, Zfp850, Zfp853, Zfp865, Zfp866, Zfp867, Zfp868, Zfp87, Zfp871, Zfp872, Zfp874a, Zfp874b, Zfp879,
Zfp882, Zfp9, Zfp90, Zfp91, Zfp92, Zfp93, Zfp933, Zfp934, Zfp935, Zfp937, Zfp938, Zfp94, Zfp940, Zfp941, Zfp942, Zfp943, Zfp944, Zfp945, Zfp947, Zfp948, Zfp949, Zfp950, Zfp951, Zfp953, Zfp954,
Zfp956, Zfp957, Zfp958, Zfp959, Zfp960, Zfp961, Zfp963, Zfp964, Zfp970, Zfp971, Zfp972, Zfp974, Zfp975, Zfp976, Zfp981, Zfp982, Zfp984, Zfp985, Zfp989, Zfp990, Zfp992, Zfp994, Zfp995, Zfpl1, Zfpm1,
Zfr, Zfr2, Zfx, Zfyve1, Zfyve16, Zfyve19, Zfyve21, Zfyve26, Zfyve27, Zfyve28, Zfyve9, Zg16, Zgpat, Zgrf1, Zhx1, Zhx2, Zhx3, Zic3, Zic4, Zik1, Zim1, Zkscan1, Zkscan14, Zkscan16, Zkscan17,
Zkscan2, Zkscan3, Zkscan4, Zkscan5, Zkscan6, Zkscan7, Zkscan8, Zmat1, Zmat2, Zmat3, Zmat5, Zmiz1, Zmiz2, Zmpste24, Zmym1, Zmym2, Zmym3, Zmym4, Zmym5, Zmym6, Zmynd10, Zmynd11, Zmynd12, Zmynd15, Zmynd19,
Zmynd8, Znfx1, Zng1, Znhit1, Znhit2, Znhit3, Znhit6, Znrd2, Znrf1, Znrf2, Znrf3, Znrf4, Zp1, Zpbp, Zpbp2, Zpld1, Zpr1, Zranb1, Zranb2, Zranb3, Zrsr2, Zrsr2-ps1, Zscan10, Zscan12, Zscan18,
Zscan2, Zscan20, Zscan21, Zscan22, Zscan25, Zscan26, Zscan29, Zswim1, Zswim2, Zswim3, Zswim4, Zswim5, Zswim6, Zswim7, Zswim8, Zswim9, Zup1, Zw10, Zwilch, Zwint, Zxdc, Zyg11a, Zyg11b, Zyx, Zzef1,
Zzz3
